MP_INCREASED_BILE_SALT_LEVEL
Mus musculus, MSigDB 2026.2.Mm, Mammalian Phenotype Ontology

increased concentration of the steroid salts derived from cholesterol in the liver, produced as bile acids and secreted in the biliary system as bile salts; these play an important role in the digestion and absorption of fats

Exact source: MP:0004789

Members (21):
Abcb11, Abcb4, Arv1, Cyp2c70, Fabp6, Gcgr, Ift88, Kmt2d, Mboat4, Mir122, Nr0b2, Nr1h4, Pcsk9, Pon3, Sik3, Slc10a1, Slc10a2, Slc13a1, Slco3a1, Sox17, Stard10
